# PMC7057110-MGG3-8-e1128-s001.docx-0-ALX3 ALX3

Organism: Homo sapiens
Source: Enrichr library Rummagene transcription factors
Set type: gene sets mined from supplementary tables of open-access papers
Resource: https://rummagene.com/

Genes (21):
- OTOGL (otogelin like)
- DIAPH3 (diaphanous related formin 3)
- USH2A (usherin)
- KRT9 (keratin 9)
- TJP2 (tight junction protein 2)
- ILDR1 (immunoglobulin like domain containing receptor 1)
- PROKR2 (prokineticin receptor 2)
- SLC17A8 (solute carrier family 17 member 8)
- PMP22 (peripheral myelin protein 22)
- COL1A1 (collagen type I alpha 1 chain)
- NEFL (neurofilament light chain)
- FLNA (filamin A)
- COL9A1 (collagen type IX alpha 1 chain)
- MYO1A (myosin IA)
- GJB2 (gap junction protein beta 2)
- SALL1 (spalt like transcription factor 1)
- ESRRB (estrogen related receptor beta)
- SOX10 (SRY-box transcription factor 10)
- CIB2 (calcium and integrin binding family member 2)
- HARS1 (histidyl-tRNA synthetase 1)
- TPRN (taperin)

Study: PMC7057110
